Organism: Caenorhabditis elegans
Source: Alliance of Genome Resources disease annotations
Evidence codes: IEA electronic annotation

Associated genes (1):
- hmt-1 (Heavy metal tolerance factor 1): implicated via orthology, IEA based on ABCB6 (Hsa)

Disease: dyschromatosis universalis hereditaria
A pigmentation disease characterized by reticulate hyper- and hypo-pigmentated macules in a generalized distribution.
Identifier: DOID:0060304
Parent terms: is a pigmentation disease; is a Genetic Skin Diseases
